microRNA set: NONHSAG022759
Species: Homo sapiens
Database: miEAA, NPInter precursor

microRNAs (1):
- hsa-mir-24-1
